# progressive myoclonus epilepsy 8

Organism: Caenorhabditis elegans
Source: Alliance of Genome Resources disease annotations
Evidence codes: IEA electronic annotation

A progressive myoclonus epilepsy characterized by childhood to adolescent-onset of action myoclonus, generalized tonic-clonic seizures, and slowly progressive, moderate to severe cognitive impairment that has material basis in homozygous or compound heterozygous mutation in CERS1 on chromosome 19p13.11.

Associated genes (1):
- lagr-1 (putative ceramide synthase lagr-1): implicated via orthology, IEA based on CERS1 (Hsa)

Identifier: DOID:0111451
Synonyms: EMP8; EPM8; PME type 8; progressive myoclonic epilepsy 8; progressive myoclonic epilepsy due to CERS1 deficiency; progressive myoclonic epilepsy type 8
Parent terms: is a autosomal recessive disease; is a progressive myoclonus epilepsy
